Organism: Mus musculus
Source: Gene Ontology annotations
Aspect: biological process
Evidence codes: IEA electronic annotation; IEP expression pattern; IGI genetic interaction; IMP mutant phenotype; ISO sequence orthology; TAS traceable author statement

Genes annotated directly (59):
- Rbpj (recombination signal binding protein for immunoglobulin kappa J region): involved in, IMP PMID:14701881
- Zfpm2 (zinc finger protein, multitype 2): involved in, TAS PMID:14614148; IEA
- Foxh1 (forkhead box H1): involved in, IMP PMID:15363409
- Plxnd1 (plexin D1): acts upstream of or within, IMP PMID:23918385 | involved in, TAS PMID:26053665; IEA
- Hif1a (hypoxia inducible factor 1, alpha subunit): acts upstream of or within, IMP PMID:9436976
- Sox17 (SRY (sex determining region Y)-box 17): involved in, IGI with Sox18 PMID:17610846
- Tgfb2 (transforming growth factor, beta 2): involved in, TAS PMID:20299672; IMP (part of response to retinoic acid) PMID:22186728
- Dvl3 (dishevelled segment polarity protein 3): involved in, IEA
- Cited2 (Cbp/p300-interacting transactivator, with Glu/Asp-rich carboxy-terminal domain, 2): acts upstream of or within, IMP PMID:11694877 | involved in, IMP PMID:15475956
- Dvl2 (dishevelled segment polarity protein 2): involved in, IMP PMID:12464179; IGI with Dvl1 PMID:22841628; IEA
- Tbx2 (T-box 2): involved in, IMP PMID:15042700; IMP PMID:15459098; IMP (part of response to retinoic acid) PMID:22186728
- Mef2c (myocyte enhancer factor 2C): acts upstream of or within, IGI with Nkx2-5 PMID:19035347
- Thbs1 (thrombospondin 1): acts upstream of or within, IGI with Nedd4 PMID:20026598
- Ctnnb1 (catenin beta 1): involved in, IMP PMID:12464179
- Zfpm1 (zinc finger protein, multitype 1): involved in, IMP PMID:14614148
- Jun (Jun proto-oncogene, AP-1 transcription factor subunit): acts upstream of or within, IMP PMID:10352021
- Heyl (hairy/enhancer-of-split related with YRPW motif-like): involved in, IGI with UniProtKB:Q9WV93 PMID:17303760; IEA
- Eya1 (EYA transcriptional coactivator and phosphatase 1): acts upstream of or within, IMP PMID:21364285
- Tgfbr3 (transforming growth factor, beta receptor III): involved in, IMP PMID:17704211
- Crkl (Crk like proto-oncogene, adaptor protein): acts upstream of or within, IMP PMID:25658046
- Isl1 (ISL1 transcription factor, LIM/homeodomain): involved in, IGI with Ctnnb1 PMID:17519333
- Lrp2 (low density lipoprotein receptor-related protein 2): acts upstream of or within, IMP PMID:34463328
- Vegfa (vascular endothelial growth factor A): involved in, IMP PMID:18093989
- Tbx3 (T-box 3): acts upstream of or within, IMP PMID:18723448
- Sec24b (SEC24 homolog B, COPII coat complex component): acts upstream of or within, IMP PMID:20215345
- Six1 (sine oculis-related homeobox 1): acts upstream of or within, IGI with Eya1 PMID:21364285; IGI with Tbx1 PMID:21364285; IGI with Fgf8 PMID:21364285
- Prickle1 (prickle planar cell polarity protein 1): involved in, IMP PMID:25190059; IMP PMID:26883626
- Fgf8 (fibroblast growth factor 8): acts upstream of or within, IGI with Six1 PMID:21364285; IGI with Eya1 PMID:21364285; IGI with Tbx1 PMID:21364285
- Smarca4 (SWI/SNF related, matrix associated, actin dependent regulator of chromatin, subfamily a, member 4): acts upstream of or within, IMP PMID:23319608
- Ankrd11 (ankyrin repeat domain 11): acts upstream of or within, IMP PMID:38951500
- Hey2 (hairy/enhancer-of-split related with YRPW motif 2): involved in, IMP PMID:12372254; IEA
- Hand2 (heart and neural crest derivatives expressed 2): involved in, IMP PMID:19008477
- Nkx2-5 (NK2 homeobox 5): acts upstream of or within, IMP PMID:16510504; IGI with Mef2c PMID:19035347
- Wnt11 (WNT family member 11): acts upstream of or within, IMP PMID:17767158
- Bmpr2 (bone morphogenetic protein receptor type 2): involved in, IMP PMID:19409885
- Atf2 (activating transcription factor 2): acts upstream of or within, IMP PMID:17767158
- Msx2 (msh homeobox 2): acts upstream of or within, IGI with Msx1 PMID:17601530
- Ryr1 (ryanodine receptor 1, skeletal muscle): involved in, IMP PMID:18003898
- Tfap2a (transcription factor AP-2, alpha): acts upstream of or within, IMP PMID:11744375
- Tgfbr2 (transforming growth factor, beta receptor II): involved in, IMP PMID:17050629
- Fzd2 (frizzled class receptor 2): acts upstream of or within, IGI with Fzd1 PMID:20940229
- Lrp1 (low density lipoprotein receptor-related protein 1): acts upstream of or within, IMP PMID:32546759
- Nedd4 (neural precursor cell expressed, developmentally down-regulated 4): acts upstream of or within, IGI with Thbs1 PMID:20026598; IMP PMID:20026598
- Dvl1 (dishevelled segment polarity protein 1): involved in, IGI with Dvl2 PMID:22841628; IEA
- Pitx2 (paired-like homeodomain transcription factor 2): involved in, IMP PMID:12464179
- Fzd1 (frizzled class receptor 1): acts upstream of or within, IGI with Fzd2 PMID:20940229
- Bmpr1a (bone morphogenetic protein receptor, type 1A): involved in, IMP PMID:15073157
- Sox11 (SRY (sex determining region Y)-box 11): involved in, IMP PMID:15254231
- Dhrs3 (dehydrogenase/reductase 3): acts upstream of or within, IMP (results in morphogenesis of outflow tract) PMID:24005908
- Hey1 (hairy/enhancer-of-split related with YRPW motif 1): involved in, IGI with Heyl PMID:17303760; IEA
- Ilk (integrin linked kinase): involved in, IMP PMID:24131868
- Hes1 (hes family bHLH transcription factor 1): acts upstream of or within, IMP PMID:19609448 | involved in, IMP PMID:20122914
- Tbx20 (T-box 20): involved in, IMP PMID:15843409
- Tbx1 (T-box 1): acts upstream of or within, IMP PMID:17916582; IMP PMID:18583714; IGI with Six1 PMID:21364285; IGI with Eya1 PMID:21364285; 1 more
- Nog (noggin): involved in, IMP PMID:17218603
- Gata4 (GATA binding protein 4): involved in, TAS PMID:14614148
- Sema3c (sema domain, immunoglobulin domain (Ig), short basic domain, secreted, (semaphorin) 3C): involved in, IEP PMID:19666519
- Greb1l (growth regulation by estrogen in breast cancer-like): acts upstream of or within, IMP PMID:37852253
- Bmp4 (bone morphogenetic protein 4): involved in, IGI with RNAcentral:URS00002075FA_10090, RNAcentral:URS0000574A2C_10090 (occurs in embryo) PMID:21145505; IGI with RNAcentral:URS000075EEC2_10090 (occurs in embryo) PMID:21145505

Genes annotated directly: involved in, IEA; ISO (8):
- Eln (elastin)
- Npy5r (neuropeptide Y receptor Y5)
- Npy2r (neuropeptide Y receptor Y2)
- Nipbl (NIPBL cohesin loading factor)
- Sfrp2 (secreted frizzled-related protein 2)
- Notch1 (notch 1)
- Gja5 (gap junction protein, alpha 5)
- Npy1r (neuropeptide Y receptor Y1)

Further genes annotated to more specific terms (21):
Eng, Twist1, Parva, Vangl2, Robo2, Mir452, Nrp2, Rarb, Gata6, Rara, Fgfr2, Folr1, Smad4, Jag1, Smad6, Nrp1, Ednra, Robo1, Edn1, Cdc42, Dicer1

GO term: outflow tract morphogenesis
The process in which the anatomical structures of the outflow tract are generated and organized. The outflow tract is the portion of the heart through which blood flows into the arteries.
Identifier: GO:0003151
Parent terms: is a anatomical structure morphogenesis; part of heart morphogenesis
Child terms with annotated genes: outflow tract septum morphogenesis (29); cardiac neural crest cell development involved in outflow tract morphogenesis (11); cell proliferation involved in outflow tract morphogenesis (2)
